Gene list: Diaphragmatic hernia
Species: Homo sapiens
Database: Enrichr library PheWeb 2019
Set type: genes mapped to variants associated with a trait
Resource: http://pheweb.sph.umich.edu/

Genes (30):
SYT14, MYO5A, CACNA1C, LPGAT1, TAF1A, IL6, BTC, SRBD1, TERF2IP, NOX4, TRIO, FAR2, XIRP2, DLGAP1, LAPTM4A, AMPH, CDH12, ZNF33B, TRDN, ARHGEF28, PLSCR5, ELOVL6, ANKRD50, APOBEC3B, PSMD7,
GALR1, ADCY4, HHAT, B3GLCT, TRGV1
